Organism: Homo sapiens
Source: Gene Ontology annotations
Aspect: biological process
Evidence codes: IMP mutant phenotype

Genes annotated directly (4):
- HIF1A (hypoxia inducible factor 1 subunit alpha): involved in, IMP PMID:12411310
- SMAD3 (SMAD family member 3): involved in, IMP PMID:12411310
- SMAD4 (SMAD family member 4): involved in, IMP PMID:12411310
- TGFB2: involved in, IMP PMID:12411310

Further genes annotated to more specific terms (2):
BMPR1A, GATA6

GO term: regulation of transforming growth factor beta2 production
Any process that modulates the frequency, rate, or extent of production of transforming growth factor-beta2.
Identifier: GO:0032909
Synonyms: regulation of TGF-B2 production; regulation of TGFB2 production; regulation of transforming growth factor-beta2 production
Parent terms: is a regulation of transforming growth factor beta production
Regulates: regulates transforming growth factor beta2 production
Child terms with annotated genes: negative regulation of transforming growth factor beta2 production (1); positive regulation of transforming growth factor beta2 production (1)
